Fli1 (Fli1 proto-oncogene, ETS transcription factor) (part 1 of 5)
Mus musculus, TFLink, small- and large-scale evidence

Targets (15641):
Sptbn1, Gm10309, Scfd2, Dcaf12, Trim8, Trim16, Pld2, Abcc4, Zfp628, Olfm3, Sclt1, Mpv17l, Nup37, Ccnyl1, Tbx4, Gm10715, Cdiptos, Gm20532, Pnma8b, Cast, Mtfr1, Slc72a1, Eif3l, Bpi, Cdc42ep2,
Slc28a2b, Pnpla2, Gm26938, Acp6, Ptges, Klhl25, Matk, Rap2a, Cmbl, Gm11110, Apba3, Hs3st3a1, Zfp1006, Armh1, Paics, Smtnl1, Eaf1, Insl6, Fcmr, Vcp, Tmem184a, Stpg1, Mettl16, Klhdc1, Prob1,
Mbd6, Igf2r, Etfdh, Phlpp1, Tgds, Magi3, Atp5mc2, Ythdf2, Dact3, Tenm2, Fam110c, Spats1, Cys1, Cpa4, Osr2, Rnf17, Eif4h, Spata6l, Fgd2, Myo7a, Pde8b, Krt20, Lyl1, Tsku, Kcnd2,
Tnpo1, Tor1b, Paxx, Or1ab2, Vcf1, Tpi1, Shroom1, Rassf3, Notum, Mucl3, Zwint, Terb1, Smarce1, Midn, Calm4, F2, Gbgt1, Klra1, Ppp3cb, Stk11, Rab1b, Sptb, Nup160, Kin, Lgr6,
9130213A22Rik, Senp1, Pgr, Ism1, Tcp11, Angel1, Osgin1, Fkbp5, Praf2, Ppp3r1, Qsox1, Gpalpp1, Fam161a, Odad1, Gtse1, Sult2a7, Sh2b1, Serinc5, C1qtnf2, Tmem230, Crlf1, Ddc, Cftr, Nrbp1, Rtn4,
Tgm1, Ube3a, Lss, Ppid, Farp1, Pom121, B3gnt2, Dnm3, Procr, Stag1, Hdac4, Themis2, Igf2bp1, Gm11983, Amdhd2, Ccser1, H2-T13, Nfatc4, Htra4, Birc5, Rbm46, Cnot10, Homer3, Pde9a, Stag3,
Slfn5, Kif17, Cherp, Brdt, Eef1akmt4, Fshr, Cib3, Tex261, Gstt2, Gys2, Ahsa2, Slc46a3, Cnpy3, Dnajc9, Pnisr, Ofd1, Def6, Cables1, Zfp623, B3galt4, D430041D05Rik, 1700009N14Rik, Btf3l4, Zc3h18, Cxcl16,
Bcas2, Dpy19l2, Cxcl12, 1110004F10Rik, Trim14, Glis3, Cybc1, BB014433, Pcnp, Zc4h2, Anpep, Ndufb3, Steap4, Kcne2, Agpat4, Clint1, Gpcpd1, Mthfd2l, Bub1, Gcfc2, Adrm1, Fam20b, Nudt3, Rab39a, Ucp2,
Gan, Or52n4, 2010315B03Rik, Oxa1l, Il17ra, Ndufb11b, Mfap4, Casp8, Rpusd4, Tmem63b, Ajuba, Scai, Cd163, Adam28, Ddt, Otud6b, Plekho1, Ptx3, Gpr35, Gm28778, Grk2, Ppfibp1, Erh, Arc, Rpl5,
Zfp811, Uba5, Spidr, Rnf216, Ctsj, Get1, Syde2, Slc5a11, Bcl9, Uba52, Snrpa1, Marveld2, Camkk1, Gba2, Nosip, Tas2r124, Usp44, Pcdhgc5, Atosb, Ss18, Katnal1, Irs2, Gm28038, Pgf, Gspt1,
Enpep, Eif4a2, Fbxl9, Alkbh5, Pcdhgc3, Lamp2, Zscan29, Cma1, Nasp, Lin37, Nadk, Iqsec2, Epha5, Acrbp, Ints8, Slc36a1, Kcnk16, F8, Ndfip1, Iqgap3, Prkdc, Bmp10, Havcr1, Sh2d4b, Kctd7,
Ctu2, Pappa2, Arrb1, Thap1, Ttc21a, Snorc, Dnai4, Bsdc1, Shcbp1l, Shisa8, Or4f56, Gpr153, Arcn1, Lcn12, Zfp867, Agbl3, Lyst, Rgmb, Tbc1d12, Lpin1, Rnf150, Alad, 4933415A04Rik, Mrpl50, Tmt1a,
Zfp182, Abca17, Snx32, Eif3b, Lmcd1, Jph4, St3gal1, Jag2, Ccdc30, Psmd5, Ccdc15, Gtpbp8, Nr4a3, Eps15, Zdhhc20, Ism2, Tex264, Fbxw27, Trpm8, Gnaz, Il1rapl2, Prss30, Slc1a4, Abcb8, Tmem156,
Serpinb3a, Arpc4, Trav17, Pbdc1, Zfp444, Plac1, Kif1c, Spic, Jun, Ddx52, Selplg, Fam181b, Nup88, Cdadc1, Fnta, Ube2h, Myom3, Dact2, Pcbp1, Ccdc121, Lamc2, Uck1, Pcm1, Dip2a, Wfdc12,
Dnaaf2, Pstpip2, Rcan2, Tmem72, Fzd7, Spink13, Cyb561, Katnip, Cops3, Tmem79, Soat2, Krtap10-31, Plekhg1, Tll1, Slc33a2, Xrcc1, Timm23, Tspyl1, Tial1, Zfp703, Cyren, Ap1m1, Eif3m, Sv2a, Uqcc1,
U2af2, Psma4, Oas1g, Ext1, Wipi2, Cert1, Hmg20a, Mitf, Lhfpl6, Rtp4, Glt1d1, Gtf2h5, Gbp11, Cnnm3, Axin1, Snd1, Xylt1, Trbv14, Serping1, Opn3, Cisd3, Ppil2, Tmem135, Rfc1, Taar1,
Pik3c3, Aldh1l2, Mgmt, Rps10, Cyp2ab1, Washc2, Xcl1, Commd10, Tex2, Thoc2, Ildr2, Lrp2, Zfp260, Fam110b, Zfp385b, Cd55, Elmo3, Glmp, Tox4, Ranbp17, B3galt6, Jak2, Acad8, Tigit, Psmb8,
Usp24, Anapc15, Ccdc107, Phf6, S100a13, Adgrv1, Gm1553, Trim68, Nopchap1, Dck, Hsd17b1, Nid1, Inpp5d, Trav7n-4, Gphr, Tshr, Tsen34, Atp8a1, Txnrd3, Rasa1, Ak5, Pja2, Agfg1, Rexo5, Gxylt2,
Oma1, Ube2g1, Uchl3, Ca3, Adat3, Lrrc63, Marchf8, Zfp40, Rprm, Kptn, Zfp36l2, Fam25a, Capza2, Itgb3bp, Gng8, Fam50b, Il23r, H1f8, Mob4, Ylpm1, Stk35, Wfdc18, Ahcyl1, Pola1, Dnajc7,
Brms1l, Kansl1, Sox5, LTO1, Ninj2, Med13l, Pisd, Aox4, Pak1ip1, Trim24, Serpina16, Dux, Capza3, Poldip3, Zfp606, Ccdc57, Yif1b, Dusp3, Zfp74, Cul7, Mpp3, Guk1, Prickle1, Ecscr, Or8b9,
Kcnj2, Islr2, Aktip, Mrpl36, Mis18bp1, Calr3, Sinhcaf, Mettl14, Mef2d, Slf2, Cpa2, Slc35a1, Cnmd, Lrrn4cl, Pfas, Trim72, Rgp1, Bltp3b, Ccdc47, Mtx2, Pcdhac2, Adra2b, Tomm40, Slc39a11, Hs3st3b1,
Nat8f5, Sh3rf2, Fhad1, Uqcc4, Mbtps2, Wdcp, Gm27027, Adcy2, Katnal2, S1pr3, Sfrp5, Polr3f, Tmem116, Gpc5, Tns4, Esrrb, Ints14, Alox12e, Kdm1b, Stradb, Ly6g6d, Cebpd, Or10a49, Ndufaf5, Dync1li2,
Capn7, 3425401B19Rik, Or4a77, Mthfr, Trpv3, Cavin2, Rabgap1l, Mef2c, Igfbp2, Slc25a29, Atg10, Lrif1, Or6c5, Stfa1, Dusp16, Nkx2-9, Apol7e, Kmt5a, Bdh1, Hs1bp3, Lrrfip2, Mllt6, Psma1, Nmt2, Cenps,
Bpgm, Kctd3, Lsm11, Rida, Pttg1ip, Rep15, Aifm3, Dgat1, Shisa3, Ccnq, Med6, Slc52a2, Leg1, Crybg1, Ostc, Pias3, Nek8, Fbxo48, Blmh, Or2c1, Wdr83os, R3hcc1l, Cited2, Gtf2ird2, Rspry1,
Anp32b, Pask, Gm10542, Slc35h1, Tssc4, Paip2b, Gabrb2, H3c1, Dtx1, Hspa12b, Vip, Angptl4, Slc26a7, Ddx11, Rab3a, Hipk4, Ighv1-5, Smarcad1, Myf5, Gpr6, Serpinb10, Cfap57, Tenm4, Them4, Erg,
Rab14, Lrrc46, Rpa3, Phpt1, Gprc6a, Mvk, Map7d1, Paip2, Psmd14, Ccpg1, Stambp, Pbld1, Zc3h7a, B3gnt8, Ccr6, Poc1b, Ddx49, Golim4, Slc2a1, Bglap3, Fbxo40, Slc16a14, A2m, Efcab12, Osbpl5,
Gm28044, Cabyr, Pcsk6, Aadac, Tram1, Col27a1, Dkk2, Rwdd2b, Eif2b3, Rasd2, Ahcyl2, H2-Eb2, Plekhh1, Tbc1d24, Nova2, D130043K22Rik, Ppp2r2a, Myo6, Bmp2, Dnajc18, Slc25a42, Slc9b1, AI854703, Zmynd15, Snx4,
Mrpl20, Cars1, Skil, Abca4, Fhl3, Dnali1, Fam227b, Sumo2, Adam18, Mei4, Yeats2, Ddias, D630045J12Rik, Gm42957, Riok2, Gpd2, A530084C06Rik, Mrps28, Notch1, Ascl5, Sema6c, Or1aa2, Arfip1, Ube2i, Lonrf3,
Parp10, Coil, AW554918, Slc13a2, Kcnj5, Ly6i, Spem1, Tapbp, Rasgef1c, Lpxn, Mtmr10, Vmn1r84, Ifna2, Tbc1d7, Or5v1b, Tns3, Eef2k, Fgf22, Ccdc59, C2, Mfsd2a, Nkx2-6, Hs6st1, Ppp1r8, Pgpep1l,
Eef1akmt1, Slc16a4, Nxpe3, Slitrk3, Mxra8, L1td1, Slc37a3, Cald1, Nxt2, Acsm3, Srd5a3, Zbtb45, Or52h1, Orc3, Gm9837, Scn2b, Fbxo39, Egfl7, Arpc5l, Elk3, Cenpa, Uchl5, Adamtsl1, Rps2, Tmem161a,
Rela, H60b, Lce1e, Rita1, Tmem143, Wdr62, N4bp1, Map3k3, Arhgef2, Phka2, Gimap7, Ifi203, Misp, Spryd7, Arl6ip1, Adgre1, Nudt7, Hmbs, Bri3, Wnt7b, Cadm1, Ciao3, Or10j5, Usp37, Rnase9,
Dusp8, Kirrel1, Slc35f4, Tpra1, Kcnq2, Dcdc2a, Bcl11a, Trpv2, Cacna2d2, Hspa1b, Disp1, Syvn1, Bcdin3d, Nppc, Klhl7, Rpl11, Zdhhc7, Ccn3, Jmjd7, Mast3, Trmt1l, Sntb1, Trbj2-4, Entpd7, Zeb2,
Otop1, Ssc4d, Foxe3, Satb1, Boll, Zcchc10, Ankdd1b, Piezo1, R3hdm1, Dnajb2, Cd84, Antkmt, Nqo1, Cox7a1, Dusp4, Kdm4c, Gdap2, Rps6kb1, Acin1, BC024978, Mpped2, Disp2, Ehbp1, Ptprf, Cabcoco1,
Micos10, Pygo2, Msx3, Sf3b1, Cidea, Pick1, Slc34a1, Nelfa, Sys1, Sprr1a, Adamts4, Scp2, Itpr1, Bcap31, Podnl1, Mau2, Gm19345, Gm17067, Ikbke, Iqgap2, Slc15a3, Gprin3, Kank3, Whr1, Lamb2,
Hexa, Efnb2, Ddx51, Ppp1r14b, Ptk7, Rpl18, Acsm1, Rab21, Spred3, Fbxw7, Cyp39a1, Rnf32, Pik3cd, Tspan32, Gsta1, Cds1, Reep3, Rab22a, Rai14, Sgsm1, Batf, Gata5, Mgme1, Sesn3, Hif1an,
Cers1, Or3a1, Large1, Srrd, Col18a1, Atxn1, Fam107b, Glt28d2, Sfrp2, Msl3, Usp21, Wfdc21, Ndufs1, Smg5, Hspd1, Ybx2, A730018C14Rik, Tsr2, Fam171a1, Cdkn2aip, Rnpepl1, Sec63, Fat1, Gmds, Arid5a,
Dcaf6, Cln8, Krt36, Rab3ip, Myadml2, Gon7, Igkv4-92, Flrt3, Traj40, Slc38a4, Dusp7, Oxsr1, Adam8, Enpp4, Ncbp3, Sap30, Ube2r2, Gpatch11, Ccdc97, Jtb, Bmp7, Cactin, Dgcr2, Rnase2a, Map3k15,
Zbtb14, Fstl1, Tab1, Pcf11, Dgkg, Panx1, Zfc3h1, Aida, Arap3, Serinc3, Med10, Slc23a3, Tagap, Tgfb1i1, Gm17387, Ubr7, Sphk2, Ctnnbip1, Glmn, Naa10, Adamts6, Rabggtb, Ms4a2, Nox4, Grin2c,
Anxa11, Gm12353, Proser2, Arhgap8, Trbv31, Stx5a, Mrpl38, Dusp14, Polr2j, Ciapin1, Sipa1l1, Cacnb2, Cenpn, Pacs2, Csk, Gdf9, Disp3, Nop16, Dolpp1, Tbc1d4, Id2, Pcsk5, Cd99l2, Rcn2, Pdia6,
Mcub, Fcrl2, Haus4, Tmx3, Or5d14, Sptssb, Adgrl4, Cap1, Nudt19, Pdxdc1, Esco2, Pak2, Atrip, Ccdc182, Rab3c, Calcoco1, Zfp422, Herc2, Arpc5, Mpp2, Rnf213, Grwd1, Ccdc167, Creld1, Ssr4,
Blzf1, Cers2, Inpp5e, Bard1, Gngt2, Otol1, Klhl9, Urod, Or10d3, Gm10961, Fam76a, Eloa, Tgfbr1, Eef2, Krtap5-5, Clip1, Rbm27, Galnt10, Copb2, Ubash3b, Chst8, Nod1, Cwc15, Tnpo2, Git1,
Polr2b, Bpnt1, Has2, Cdk5rap3, Dynap, Tespa1, Myo15b, Gpr37l1, Dleu7, Cdc25a, Smap2, Itgb8, Clec4a2, Mindy4b-ps, Fam178b, Abcg8, Ulk3, Scrn3, Abcf2, Marveld1, Speer4d, Grpel1, Gatd3a, Endog, Erlec1,
Ckb, Gm10549, Eif2s1, Scn3a, Mphosph10, Vars2, Zc3h12d, Vpreb3, Tmem220, Zfp189, Pccb, Tpcn1, Fbxo36, Trip11, Prorsd1, Lpp, Wdr31, Tiparp, Ufc1, Pde7a, Rapgef5, Or5b105, Ovca2, Drc5, Ca14,
Gprc5c, Rpap2, Acsm2, Hmgcr, Emx2, Efl1, Mospd3, Pigg, Fstl3, Lsm3, Mapk14, Styxl1, Usp11, Ormdl1, Wdr24, Alkbh4, Fank1, Strip2, Trappc8, Shroom3, Oas3, Pgk1, Rpgrip1, Nlrp12, Ndufb5,
Tmem238, D630036H23Rik, Dlec1, Bicdl1, Gnl3l, Tmed1, She, Syt14, H2ac23, Synrg, Cul2, Vmn1r85, Nek6, Themis, Wnt5a, Gskip, Fam131a, Dhx9, Sacs, Ebf1, Abraxas1, Jakmip1, Selenov, Sar1b, Cipc,
Fscn3, Rnf114, Ifnar1, Csmd3, Rsad1, Tmprss15, C1qb, Rtf2, Cdc37l1, Agap2, Bclaf3, Hnrnpul2, Lrr1, Airim, Il11ra1, Ap4m1, Tuba8, Mcrip1, Iqsec1, Selenop, Or6c214, Flt3l, Dgkd, Casq2, Ost4,
Eri1, Nudt8, Ttc12, Acot1, Cybrd1, Raet1e, Perp, Cpa5, Uap1l1, Mrpl18, Slc27a2, Impa1, Skp2, Trmt10c, Sdf2, Adprm, Ckap2l, Dusp15, Tube1, Myot, Anln, Dock8, Dnm1, Shprh, Stn1,
Kdm5b, Strn3, Trbj2-3, Acss1, Myo9b, Lyzl4, Scoc, Lyzl1, Scgb1b27, Zdhhc4, Cdc26, Xdh, Fam117b, Aif1, Cdkn2b, Syt5, Gm1587, Hk2, Synj2bp, Adcy10, Pemt, Prss44, Tnip1, Timd2, Crtap,
Socs7, Clca3a2, Defb1, Ebp, Psmc4, 3830408C21Rik, Nt5m, Smad4, Cts3, Actr6, Taf9b, Muc1, Ssh3, Sun1, Ldah, Or52s6, Ppp1ca, Tcerg1, Tmem65, Unc13a, Cdh10, Suox, Grhl2, Phxr4, Cd63,
Vmn2r19, Cggbp1, Klf17, Polrmt, Myl12b, Sec61b, Gm10277, Mocs3, Sdf4, Lsm5, Gmpr2, Wdr17, Gm5447, Xntrpc, Tnfrsf25, Ptgs1, Gm3248, Shox2, Tmed4, Siah1a, Bmper, Cdx2, Hnrnpa0, Uimc1, Pes1,
Rell1, Emc4, Osbpl6, Zfp68, Sp140l2, Ccbe1, Sub1, Nhlrc3, Zfand2a, Kctd21, Klhl4, Sec14l3, Epc1, Armc1, Disc1, Clybl, Sema6a, Ifngr2, Cfap70, Rtl9, Cdk8, Pgap2, Pak6, Vezt, Clmp,
Foxh1, Nkpd1, Fhdc1, Cpt1b, Traj38, Pla2g12b, Rarb, Or5d18, Kcnj12, Dync1i1, Eif1ad, Catsper2, Bbs10, Ptprm, Atf6, Pkn1, Lck, Mdfic, Cfap97, Rgs19, Fbf1, Tmub2, Ca6, Tpm4, Nae1,
Fanca, Zp3, Duxf3, Rpl8, Kif11, Dhx37, Mapk8ip3, Ttc28, Ccnb1, Hsd11b1, Cebpg, Mcur1, Poldip2, Ftl1, Rad51ap2, Nf2, Ift20, Vgll3, Elavl1, Ust, Pcdha4, Galk2, Prkacb, Epha4, Lbhd1,
Gm21969, Stat3, Traf1, Ppp4r4, Fgf1, Gps2, Rorb, Capn3, Mroh4, F930015N05Rik, Ppt1, Ormdl2, Cd180, Dpf3, Hcn1, Actn2, Topors, Rnaset2b, Nek1, Nap1l1, Gm9925, Pef1, Cand2, Hsf1, Ccdc12,
Zfp597, Gabrb3, Slc35g1, Tyw5, Gm10699, Gpn1, Atp11b, Dhrs3, Hycc1, Micu2, Lipt1, Morf4l2, Or4d1, Nudt2, Ca10, Efhb, Scaf8, Rprd1b, Ppp4r1, Tlr9, Zfp1007, Kdf1, Podxl2, Dcun1d4, Mfap5,
Fkbp2, Cebpzos, Sgta, Trpc4, Fli1, Tmem50b, Prtn3, Nrg1, Metap1d, Tbc1d20, Pno1, Fer1l5, Sema4a, Mief1, Kifap3, Epb41l4b, Ptpn5, C1rl, Sestd1, Cfap298, Ykt6, Kcnn2, Prx, Setx, Rrp7a,
Coa8, Sh2d4a, Traf5, Nxph2, Efnb3, Sec22c, Cytl1, Bcl11b, Carns1, Tarbp2, Bin2, Ddr1, Dohh, Phospho2, Rbsn, Nynrin, Ncam2, A930002H24Rik, Nbdy, Or52n1, Clptm1l, Rag2, Arid3a, Prkar2a, Tnfrsf8,
Nol3, Pvr, Stab2, Sema3d, Hpd, Apc2, Zbtb38, Trappc12, Nfkbib, Pear1, Epyc, Ticam1, Eif5a, Fgfbp1, Tex29, Srfbp1, Dhx58, Trim45, Fhl1, Rhbdl1, 2810408A11Rik, Lrrc58, Srpk2, Ano10, Znrf3,
Atp6v0c, Fcor, Gcn1, Xrn1, Bmpr2, Leprot, Myrfl, Nsun7, Hcar1, Plin2, Hcar2, Ptpn9, Gpx3, Rufy2, Aco1, Tcirg1, Akr1cl, Ubap2l, Ino80e, Atp13a1, Slf1, Pced1b, Bod1l, Tmem71, Nipsnap1,
Stt3b, Slc35e2, Cps1, Phka1, Fam110a, Lpar1, Cxcr4, Ghsr, Timm13, Rif1, Iqck, Tmod1, Paxip1, Tnnt2, Dok6, Gnai2, Gpr65, Gnb1l, Gatad2a, Zfx, Znfx1, Cd48, Adam32, Zfp551, Slc60a2b,
Nrxn1, Trmt6, Mitd1, Slc7a11, Alg9, Pigw, Zdhhc13, Mettl18, Tecr, Derpc, Igf1r, Rbm34, Mefv, Or51t4, Mcat, Etfb, Slc16a3, Prdm11, Garin3, Trrap, Sowahd, Hnrnpa2b1, Ppp1r42, Ralgapa1, Trmt61a,
Zkscan1, Ccno, 4930550C14Rik, Mpg, Msh3, Socs2, Rap1gds1, Arhgap21, Utp25, Rxra, Srp14, Rhot2, Slc1a3, Gramd4, Stxbp1, Stx18, Mrpl41, Vat1l, Fbp1, Tpp2, Pex11a, Pcdhga2, Brpf1, Nudt4, Cybb,
Pgbd5, Slain2, Clk3, Yjefn3, Nr1d1, Fam163b, Txndc9, Erich2, Ppp1r3b, Gemin4, Acsf2, Aff1, Nav1, 4930535I16Rik, Acot4, Kcnk13, Dusp22, Unc93b1, Caap1, A430033K04Rik, Galt, Pate14, Arf6, Gm37240, Stx2,
Eif1ax, Tmtc4, Fam20c, Calcrl, Rab9, Pcdha1, Kdm6b, Txnl4b, Hexim2, Lgals4, Afp, Rpl15, Il22ra1, Grid2ip, Naglu, Lypd3, Mga, Srrm2, Tent5d, Ccng1, Chm, Nav2, Vsig8, Tnrc6c, Rp2,
Aste1, Arl6ip5, Polr1has, Psma6, Cyp2c55, Ydjc, Gtpbp1, Slc12a5, Hcn4, Gtf3a, Rpusd1, Ranbp3, Pklr, Psma8, Eftud2, Ier5, Vps29, Rmnd1, Garin4, Zfp775, Pilrb2, Sele, Kctd16, Zfp518b, Nln,
Ccdc148, Ndufa7, Baiap3, Rnf111, Rasa2, Hoxa10, Tnfrsf12a, Nfe2l3, Tex28, Ehmt1, Scd1, Rars2, Art3, Or9s13, Oard1, Bcor, Pcdh19, Acsl3, Krtap13-22, Agbl2, Cdca7l, Scyl3, Cd7, Akap13, Or3a4,
Gpihbp1, Fasn, Satl1, Tsen54, Agap3, Stx16, Abca8b, Nubpl, Crhr1, Nol6, Xpnpep3, Myh10, Anapc1, Rrm2b, Stc1, Kctd14, Mrps18c, Clca1, Tsen15, Rps11, Gm42906, Arl4d, Gsn, Acyp1, Ablim2,
Zfp708, Nfatc2, Gfer, Lias, Chchd7, Ddx60, Rasl2-9, Traf6, Oplah, Xpnpep1, Arl3, Mamstr, Sapcd1, Fundc2, Prr5, Klhl41, Vps28, Hsd17b14, Dynlt5, Gm3727, Cadps, Aprt, 2310009B15Rik, Psg18, Atp6v1b2,
Crhr2, Wdr35, Cinp, Zyx, Tnk1, Zfp988, Imp4, Elf4, Or4b13, Tspan33, Epsti1, Rec8, Pcolce, Mettl8, Arhgef10l, Hfe, Pdcd2l, Gm21738, Fmnl1, Gadd45gip1, Hypk, Zfat, Wnt7a, Rln1, Enthd1,
Blcap, Camsap1, Rasgrp2, Syn1, Cdh5, Lzts3, Smr2l, Agtpbp1, Depdc7, Misp3, Adh6b, Ssh2, Mob3c, Tpsb2, Hagh, Nudcd3, Mixl1, Syt3, Nox1, Tubgcp3, Pard3b, Trappc13, Zfp385a, Ficd, Hyi,
Rbm7, Pot1b, Aimp1, Epm2a, Cntd1, Etfbkmt, Phkb, Rnmt, Nxnl2, Slc16a10, Gm10778, Atp5mf, Ecpas, Map4k3, Ythdc1, Usp10, Duox2, Hsf2bp, Gadd45b, Fmnl2, Cst3, Cyp2c37, Jup, Racgap1, Mta1,
Ralgapb, Dcp1a, Or6c38, Ppp2ca, Camk1, Cul3, Lat, Ddhd1, Crbn, Herc6, Ctdnep1, Thoc3, Snn, Gspt2, Btg1c, Nkiras2, H2ac4, Uvssa, Zfyve19, Adnp, Smarcd3, Adcyap1r1, Urm1, Nt5dc2, Adcy6,
Col20a1, Ttc5, Or2t47, Sftpa1, Hectd3, Tnxb, Fbxw21, Dcdc2b, Lce1l, Fig4, Hip1r, Fut4, Arid2, Slc44a3, Prdm6, 1700010I14Rik, Arhgef28, C2cd5, Slc49a4, Il7r, Erp29, Mat2b, Irak2, Tmem39b, Jrkl,
Tmem243, Slc4a3, Top3b, Or4p8, Sae1, 1700113H08Rik, Rad51ap1, Il18, Etv6, Bzw2, Egr4, Mrps17, Trim30a, Icmt, Dennd1b, Tbc1d8b, Ywhag, Ninl, Fcamr, Tob2, Lrguk, Dhx32, Vav1, Josd2, Gli3,
Slc38a12, Slc2a10, Atp6v1h, Nfx1, Vamp8, Cdc7, Zkscan4, Ildr1, Coxfa4, Ebna1bp2, Septin9, Nlgn3, Slc71a2, Zfp408, Med11, Arf5, Dnpep, Tmem269, Mfn1, Pcdhgb5, Zbed6, Zdhhc12, Otub1, Lypd4, Tspo2,
Sycp2, Zfand2b, Gm5444, Fam193b, Cd300ld3, Spin2c, Pgm5, Snapc5, H1f2, Mgat5b, Babam1, Pja1, Milr1, Nckipsd, Snrnp27, Zfp932, Prss3, Kcmf1, Tnfsf12, Usp53, Calml3, C730034F03Rik, Cfb, Ptpn13, Alg12,
Mok, Plekhf2, Nacc1, Zfp143, Aasdh, Spata31e5, Cst6, Fancf, Or8b56, Ash2l, Vamp1, Abcb5, Nop14, Phyhipl, Atp7a, Ntrk3, Flacc1, Smarcc2, Faf1, Hdgfl3, Dcbld1, Slc61a1, Npffr2, Acsl6, Rtel1,
Ivl, Tsnax, Evl, Elk4, Scgb1c1, Arfip2, Ankrd27, Aftph, Cpne9, Ppm1a, Prxl2b, Cep89, Psd4, Fam193a, Rnf151, Ntng2, Slc30a5, Cbs, Gm9955, Glrx5, Galk1, Ceacam9, Pou6f1, Pltp, Spata21,
Pex11g, Atp1b2, Septin4, Kif23, Cp, Rcn1, Il20rb, Lsm2, Agtrap, Arid4b, Snx25, Ldlrad3, Prmt2, Hectd4, Proc, Abi2, Rnf26, Lix1, Sftpb, Wfdc1, Zbtb7c, Dlx6, Commd1b, Zfp629, Agmo,
Idh3b, Mrpl58, Lzts1, Cfap45, Tbc1d8, Ankrd46, Foxi2, Tmem242, Cdk12, Ca7, Homer1, Tmem132a, Rpl39, Uba2, Zbtb7b, Snx20, F830045P16Rik, Pla2g7, Rabgap1, Rbm15, Lpo, Il2rg, Psmc2, Spata6, Slc41a2,
L2hgdh, Elof1, Ell3, Supt5, Tmem123, Sh3kbp1, Sec24d, Mcm6, Mms22l, Larp4b, Ndufa1, Asap1, Lingo2, Diras2, Pde6g, Or51k1, Fgr, Tpcn2, Sult2b1, Timm8b, Brip1, Chp2, Ecm1, Pxylp1, Crip2,
Fam237b, Nxph4, Ubqln4, Rec114, Gnb4, Calr4, Rev3l, Pdlim7, Pkp3, Med31, Col28a1, Iars1, Gnl2, Vwce, Ano6, Ilkap, Zfp54, Gys1, Elmo2, Camkk2, Elp1, S100a5, Prdm5, Ces1g, Ankrd66,
Acaa2, Capn10, Minar1, Utp4, Fes, Rfx3, Mtmr9, Mphosph9, Gipc1, Faim, Tusc1, Canx, Ddx41, Gpr156, Ccl6, Deaf1, Atp6v1f, Sdccag8, Tab3, Col19a1, Clcn2, Usp28, Fbxo31, Bspry, Dcaf5,
Sfta2, Galnt6, Igkv6-25, Mnt, Ubxn6, Styx, Aars1, Chst3, Spaca1, Cds2, Nap1l2, Trav6-4, Acvrl1, Tmem205, Ergic1, Adora1, Dpy19l4, Tspan15, Limk2, Btrc, Drc11, Pcdhb5, A330017A19Rik, Naa80, Mdh1,
Zdhhc17, Atp6ap1, Ppfia4, Cdk16, Dpysl3, Eme2, Pgam5, Meikin, Cyp2a5, Rrad, Hamp2, Ctsc, Etv4, Zw10, Nlrp1a, Tbcb, Osgepl1, Atad2b, Vmn2r18, Olfml3, Tmem33, Bag4, Ythdf3, Aldh1b1, Blvrb,
Septin10, Slfn8, Znrd2, Tcof1, Tnni3, Rcc1, Atf5, Atg14, Aldh9a1, Terb2, Tmem106b, Nwd1, BC035044, Ifi214, Rb1cc1, Slc66a3, Ino80d, Prkar2b, Atl1, Gm9944, Eef1akmt3, Ttc6, Rnf141, Sec61a1, Cmtm1,
H3-3a, Ik, Rnf144b, Lbhd2, Gm2a, Cpsf3, Tle5, Mnx1, Ngf, Cacna1s, Fam162a, Gzmd, Bcar3, Pdk4, Mrpl51, Qdpr, St8sia4, Scgb3a1, Ppp2r1b, Elac2, Capn15, Rab26, Fmo5, Ido2, Rnf123,
Magt1, Orc5, Mecr, Dpy19l3, Slx4, Ide, Lgalslb, C1qtnf1, Tmem217b, Cetn2, Cmtr1, Nr1d2, Erbin, Depp1, Nkd2, Slit2, Ces1c, Tm4sf19, Dpp4, Ccnb2, Nol7, Kap, Ms4a4c, Angptl3, Lce1b,
Gcg, Cyfip1, Tnik, Kcng2, Dnai1, Hint2, Ighg2b, Vsig10, Hpgd, Cobll1, Krtap10-29, Or12e1, Litaf, Sppl2b, Snrnp48, Or10aa1, Coq3, Haus6, Dnal4, Abca5, Tuba1a, H2ac25, Gpr176, Atp13a2, Rassf1,
Maip1, Mcm10, Cdc42bpa, Gm43738, Eif5b, Cxcl5, Arih1, Bcl9l, Spmip11, Poll, Wdr45, Bnc2, Sprr1b, Wipi1, Ftcd, Pnlip, Ankrd54, Fcgr4, Adig, Ifi30, Or3a1d, Wnt11, Adipor2, Ttc9c, Ripk3,
Sorl1, Npdc1, Hyou1, Mettl27, Prpf18, Zbtb9, Vmn1r226, Hs3st6, Fads1, Rufy1, Lrsam1, Mdga1, Traj33, Taok3, Hibch, Or8b1c, Vdac1, Mrps26, Kit, Ptprj, Phgdh, Ctps2, Rab25, Ch25h, Psmb6,
Serpinh1, Tmem184c, Utp6, Chrdl2, Pde1c, Ruvbl2, Ppm1g, Arl8a, Ppp1r18, Dnajc17, Grm4, Glce, Srebf1, Nxnl1, Aldh3a1, Lcat, Rwdd3, Cfap58, Ccdc74a, Stard13, Taf9, Vwa5b1, Akr1b10, Rubcn, Pimreg,
Vcl, Pole, Gtf3c5, Adamts8, Zfp459, Nucks1, Pip5k1b, Yars1, Lcmt2, Shb, Ncoa6, Jph3, Catspere2, Ptch1, Srebf2, Cfap36, C3, Atg9b, Clvs2, Siglech, Kbtbd12, Bbs7, Sgk1, Anxa4, Arhgap6,
Gxylt1, Chst10, Or4c58, Gabbr1, Tsc2, Gdi1, Tcn2, Zfp65, Tlr8, Ano8, Dr1, Emb, Ush2a, Or52n2, Nudt21, Kpna4, Wdr75, Prm1, AA474408, Zpbp, Zfp281, Myo1g, Atp13a4, Mroh7, Rab5if,
Ctdsp1, Cep135, Prss50, Abca6, Lmntd1, Rbmx, Itm2c, Ibtk, Ltbp1, Phf20l1, Slc25a12, Lrrc66, Or4d2b, S100a10, Rab23, Dpagt1, Faim2, 4930563M21Rik, Gadd45g, Sugct, Prkar1a, Stk39, Adamtsl2, Mtmr11, Tead2,
Reps2, Clvs1, Nphp4, Pprc1, Bcorl1, Cog5, Proca1, Apoa4, Crispld2, Tnk2, Ube2l3, Apol10b, Zfp696, Smim20, Arrdc2, Ush1g, Or1e21, Mmp11, Mrtfb, Dab2, Cep104, Pcdha11, Fzd4, Fbrsl1, Zswim1,
Gm21411, Lrch3, Decr2, Rhbdl2, Slc1a5, Tmem170, Mrpl19, Zc3hav1, Pigc, Pitpnm3, Ublcp1, Cyb5r4, Vax1, Ints3, Larp4, 6430548M08Rik, Jag1, Gsta2, Slc35a3, Fcer2a, Sybu, Snx14, Dnajc4, Slc48a1, Chd6,
Rexo1, Washc1, Wee2, B3galt2, Or13a27, Txlng, Tbc1d19, Pebp1, Golm2, Ube2q2, Nmral1, Arhgef12, Saysd1, Slc18a3, Phf11c, D930020B18Rik, Mocs2, Ppp1r26, Npbwr1, Ptcd1, Igsf9, Trib3, Prr23a4, Parp16, Nono,
Zrsr2-ps1, Frmd5, Clk2, Ric1, Fam120b, Chst7, Gabarapl2, Ccdc42, Prrt1, Ctsa, Anapc13, Phlda1, Ift74, Alkbh7, Camk2n1, Kif9, Cwf19l1, Nlrc5, Znrf2, Osgin2, Cd276, Cmpk2, Stra6l, G6pc2, Hes2,
Zyg11a, Cdcp2, Mas1, Bpifb6, Mlycd, Pld6, Ppp1r7, Mea1, Kctd13, Ndufa5, Dlgap2, Peg12, Dab1, Kcng3, Shisal2a, Slc16a1, Osmr, Rex1bd, Cep43, Or10ab4, Sectm1a, Gatd1, Ap1ar, Acp1, Kif18b,
Dlg2, Slc4a11, Tubg2, Smndc1, Gramd2b, Fra10ac1, Cdpf1, Slfn3, BC049762, Xndc1, Pde4dip, Calr, Slc4a10, Zmat2, Ube2f, Tmem42, Ptprc, Pcdhac1, Ugt1a1, Fbxl2, Rpl37a, Trim25, Nxn, Sars2, Nol12,
Cebpb, Mgat4f, Fkbp14, Iglv1, Sirt7, Pa2g4, Avpi1, Tmx2, Ccdc88a, Lsm14a, Pias1, Cass4, Dync1h1, Ogdh, Rasal1, Elovl1, Arhgap35, Ypel2, Nadk2, Mex3a, Tmprss11d, Tbc1d2, Mtg1, Zfp800, Slc1a2,
Vstm4, Syncrip, Snrpa, Rnf38, Nhp2, Sema4b, Ighv8-12, Rheb, Qng1, Tnfrsf13c, Krtap20-24, Gm20449, Lrrc73, Pcnt, Gipc3, Gsr, Slu7, Zscan20, Bnip2, Amer1, Tchp, Il1b, Slc40a1, Tank, Zfp773,
Zfp560, Nlrp3, Zfp964, Lin7c, Dusp2, Shisa5, Myl3, Resf1, Rd3, Lrrc71, Noto, Ncr1, Ptgr2, Cyp24a1, Rnf7l, Psip1, Kalrn, Or5b120, Ankrd39, Prkcb, Itgb2, Ap2m1, Cenpx, Cfap221, Tm7sf2,
Pcdhgb2, Tex22, Gpr157, Cacnb4, Gata3un, Pkd2l2, Clba1, Prep, Nt5c, Siral2, Ppp1cc, Cplane2, Tmem181a, Lrp10, Zfand5, Synpo, Dsel, Rpl18a, Atp5if1, Ipp, Hemk2, Dpcd, Cep41, Gdf10, Dlg5,
Mfsd8, Tmem107, Mpnd, Abracl, Ppil3, Tent4a, Zkscan16, Pik3c2a, Inpp5b, Col6a1, Prdm4, Dnph1, Rsl1d1, Ogdhl, Nup188, Pip4k2b, Fam20a, Tulp1, H2-M9, Sec13, Tppp3, Polr2m, Vmn1r198, Nkapd1, Bicc1,
Prdm16, Nit2, Spdye4b, Hsd17b12, Rbm22, Slc39a8, Polh, Suds3, Gimap6, Mreg, Brox, Hkdc1, Ccny, Fam229a, Fam180a, Nes, Pacc1, Gata3os, Klf5, Msra, Ccdc171, Ammecr1, Mapk12, Pcyox1l, Sox12,
Abcb7, Hecw2, Sf3b3, Ankar, Gm10308, Vwa5a, Gna14, Zfp956, Mrpl28, Apba1, Mc5r, Ctnnd1, Dnajc14, Fem1c, Opcml, Rassf9, Fgfr3, Arhgef25, Ube2ql1, Cdk1, Sec14l1, Ess2, Nob1, Pon3, Rwdd1,
Adhfe1, Srpra, Tmem59l, Rab40c, Hap1, Kif15, Slc46a1, Numb, Cant1, Mmp23, Actn4, Lnx2, Apbb3, Fyb1, Popdc1, Rbm4b, Impa2, Uxs1, Nfkbiz, Ctcf, Ntn1, Ube2e2, Fbxl7, Gm29394, Astn1,
Puf60, Ltb4r1, Yipf1, Opalin, Arhgap15, Gpc1, Nrtn, Brd1, Iqcf5, Nr2c1, Six2, Cblb, Mcm8, Tnpo3, Zfp276, Ddx20, Zfp346, Elac1, Rock1, Pex16, Polr2i, Frmd6, Alx3, Lnx1, Gas2l1,
Ccnk, Spi1, Tmigd3, Gm10945, Kcnj6, Nup210l, Nkd1, Slc35b2, Patl1, Safb, Fam171b, Junb, Grid1, Klhl17, Cfap52, Stambpl1, Mtx1, Rtn3, Hsh2d, Noxa1, Mapk1, Ly6g6c, Zfp683, Fam228a, Gpatch4,
Shld1, Exosc4, Cyp4a29, Ndufc2, Cyb5a, Gm13283, Ppp1r13l, Kcnj4, Nrp2, Wnt4, Idh1, Arpc2, Nkx6-1, Necap2, Dnajc8, Banp, Bcl2a1b, Sema4g, Hemgn, Haus3, Parva, Cwf19l2, Cdh4, Rprml, Glra3,
Ptprh, Trim36, L3hypdh, Tmem18, Rtl5, Mims2, Rmnd5a, Naip5, Tuft1, Arhgef19, Kdm3a, Slc25a21, Klc1, Ramacl, S100a3, Grin3a, Dnajc2, Ap3b1, Gm17402, Bri3bp, Tigd2, Mcrs1, Hint1, Hs2st1, Pax6,
Becn1, Or10ak12, Ap3s1, Slc67a1, Pigx, Zmpste24, Wls, Rnf167, Cavin1, Slc2a6, Dennd3, Hapln1, Irx2, Sirt2, Cdkl2, Ocrl, Irag2, Ppp4r3b, Spg7, Cdk6, Osbpl9, R3hdml, Efcab7, Heatr5a, Chd2,
Mrpl9, Fastkd5, C9, Cox6b1, Tada2a, Mov10, Klhl28, Msrb1, Or1e33, Lmna, Ccdc92b, Ackr5, Zfp354c, P2rx1, Tspyl2, Heatr1, Rfx7, Fhod3, Rlf, Thoc2l, Slc35g3, Tmem260, Psmc6, Zfr, Katnb1,
Tspan11, Mpped1, Zfp689, Rab31, Socs3, Mal, Mrpl34, Alkbh2, Cd14, Tor4a, Septin8, Btbd9, Igbp1, Gpr146, Stim2, Llph, Zfas1, Chac1, Dbx2, Zkscan8, Yif1a, Tmem141, Dpysl4, Fbxw4, B930094E09Rik,
Serpinb6a, Slc27a6, Popdc3, Gtf2i, Dpysl5, Cd300a, Rnf224, Mllt10, Sgo2, Tshz3, Gmip, Hnf1b, Gm815, Dbt, Aurka, Pfpl, Cbr2, Bscl2, Cd300c2, Gchfr, Bst2, Tex44, Lysmd4, Zfp263, Snai1,
Srxn1, Acot6, AI182371, Traj35, St7l, Tmem218, L3mbtl2, Cpa3, Slc7a5, Spred1, Ror2, Tacc1, Fstl5, Gmeb2, Slc25a53, Dmxl1, Pik3cb, Rom1, Tmem38b, Scrt2, Map1lc3b, Syngr1, Ppef2, Atoh8, Accsl,
Gm10642, Tshz2, Sval2, Ppp2r3d, Nlrc3, Or2y14, Usp54, Ip6k1, Dnajc12, Pamr1, Cklf, Mfn2, Lsm7, Adcy7, Nrbf2, Pdgfc, Plin3, Eif4ebp2, Ankrd9, Phf20, Swap70, Atpaf1, Ubash3a, Mtmr7, Klhl12,
Zfp324, Dctn6, Cars2, Ntmt1, Lyrm9, Ptms, Fam229b, Arpin, Ranbp6, Rnf182, Pard3, Ccnh, Casc3, Adamts10, Gpr83, Trir, Cdc42ep3, Gpr37, Esco1, Tafa1, Desi2, Lcn4, Vwc2, Bcl6, Bora,
Ccdc8, Hrk, Tmem163, Frem1, Prkar1b, Nr2c2ap, Rapgef3, Mgat1, Pacsin2, Gnao1, Ccdc18, Zfp292, Actr2, Rims2, Haghl, Gpr155, Ssrp1, Urgcp, Nlgn2, Trak2, Atp5pf, Smim35, E2f3, Cd200r4, Zfp954,
Alyref2, Prune1, Lhx4, Cdkn2c, Rtp3, Kctd10, Commd6, Slfn9, Gng13, Nek3, Pdia2, Sult6b2, Cpsf2, Triml1, Pcnx2, Pnoc, Fam161b, Fabp12, Nt5dc1, Ctla2b, Bsph2, Awat2, Lmbrd2, Psma7, Tmem129,
Mab21l3, Clec4g, Marchf6, Scarf2, Gad2, Sf3b6, Krt78, Zfp760, Klhl23, Naip2, Sdr39u1, Pkd1, Cd5, Galnt17, Hectd2, Hsdl1, Tas2r40, Sirpd, Ly6k, Rab36, Zfp280b, Pip4p2, Yaf2, Rasip1, Gpr171,
St7, Ndufa3, Adad1, Gm10032, Capn8, Sh3bgrl, Bbof1, Abhd5, Lrfn1, Alg2, Gpr15lg, Speer4c2, Chd3, Ap5b1, Itih5, Slc17a3, P2rx3, Ccdc3, Tom1l2, Maf1, Baiap2l2, Tbx19, B3gat2, Psenen, Zbtb43,
Irak3, Rab32, Cd6, Sumo1, Sell, Adcy3, Adgb, Rpp30, Itpr3, Ddx25, Fbxo4, Kdm5c, Fxn, Ptgfrn, Arid1a, Ssmem1, Mad2l2, Ppargc1b, Pigm, Cpped1, Snrnp35, Mmp8, Trim65, Sgca, Gmpr
